# rDNA binding

Organism: Xenopus tropicalis
Source: Gene Ontology annotations
Aspect: molecular function
Evidence codes: IBA biological aspect of ancestor; IEA electronic annotation

Binding to a DNA sequence encoding a ribosomal RNA.

Genes annotated directly (2):
- dhx33 (DEAH-box helicase 33): enables, IEA
- bend3 (BEN domain containing 3): enables, IBA

Further genes annotated to more specific terms (1):
gtf3c2

Identifier: GO:0000182
Synonyms: ribosomal DNA binding
Parent terms: is a sequence-specific double-stranded DNA binding
Child terms with annotated genes: 5S rDNA binding (1)
